abnormal pituitary diverticulum morphology
Mus musculus (genes given as human orthologs), Harmonizome dataset MPO Gene-Phenotype Associations

any structural anomaly of a tubular outgrowth of ectoderm from the stomodeum of the embryo; the outgrowth grows toward the infundibular process of the diencephalon, around which it forms a cup-like mass, giving rise to the pars distalis and pars juxtaneuralis of the hypophysis (Mammalian Phenotype Ontology, MP_0003817)

Link: http://www.informatics.jax.org/searches/Phat.cgi?id=MP:0003817
Set type: phenotype
Association: gene-phenotype associations from phenotyping studies of knockout mice
Measurement: association by various assays depending on phenotype

Genes (20):
- HHEX (hematopoietically expressed homeobox)
- LHX3 (LIM homeobox 3)
- ISL1 (ISL LIM homeobox 1)
- PITX2 (paired like homeodomain 2)
- NOG (noggin)
- RPGRIP1L (RPGRIP1 like)
- BMP4 (bone morphogenetic protein 4)
- HESX1 (HESX homeobox 1)
- FUZ (fuzzy planar cell polarity protein)
- NKX2-1 (NK2 homeobox 1)
- SOX3 (SRY-box transcription factor 3)
- LHX4 (LIM homeobox 4)
- PGAP1 (post-GPI attachment to proteins inositol deacylase 1)
- FGFR2 (fibroblast growth factor receptor 2)
- TCOF1 (treacle ribosome biogenesis factor 1)
- FGF10 (fibroblast growth factor 10)
- SOX2 (SRY-box transcription factor 2)
- FOXC1 (forkhead box C1)
- TLE5 (TLE family member 5, transcriptional modulator)
- CHD7 (chromodomain helicase DNA binding protein 7)
